Organism: Schizosaccharomyces pombe
Source: Gene Ontology annotations
Aspect: biological process
Evidence codes: IBA biological aspect of ancestor; ISO sequence orthology; ISS sequence or structural similarity

Genes annotated directly (1):
- cdc123: involved in, ISO; ISS; IBA

GO term: eukaryotic translation initiation factor 2 complex assembly
The aggregation, arrangement and bonding together of a set of components to form an eukaryotic translation initiation factor 2 complex.
Identifier: GO:1905143
Synonyms: eIF-2 assembly; eIF-2 formation; eIF2 assembly; eIF2 formation; eukaryotic translation initiation factor 2 complex formation
Parent terms: is a protein-containing complex assembly
